sodium:proton antiporter activity
Nakaseomyces glabratus CBS 138, Gene Ontology annotations

Enables the transfer of a solute or solutes from one side of a membrane to the other according to the reaction: Na+(out) + H+(in) = Na+(in) + H+(out).

Identifier: GO:0015385
Synonyms: sodium/hydrogen antiporter activity; sodium:hydrogen antiporter activity; sodium:hydrogen exchange activity; sodium:hydrogen exchanger
Parent terms: is a sodium ion transmembrane transporter activity; is a metal cation:proton antiporter activity
Aspect: molecular function
Evidence codes: IEA electronic annotation

Genes annotated directly (1):
- CAGL0G07337g: enables, IEA
